Organism: Homo sapiens
Source: miEAA, GO Annotations indirect mature

microRNAs (61):
- hsa-miR-5000-5p
- hsa-miR-3910
- hsa-miR-6791-5p
- hsa-miR-569
- hsa-miR-1257
- hsa-miR-24-3p
- hsa-miR-329-3p
- hsa-miR-661
- hsa-miR-2053
- hsa-miR-942-5p
- hsa-miR-8066
- hsa-miR-4284
- hsa-miR-4298
- hsa-miR-26b-5p
- hsa-miR-4280
- hsa-miR-1302
- hsa-miR-216a-3p
- hsa-miR-3657
- hsa-miR-4308
- hsa-miR-3149
- hsa-miR-128-3p
- hsa-miR-362-3p
- hsa-miR-26b-3p
- hsa-miR-4796-3p
- hsa-miR-6870-3p
- hsa-miR-548az-3p
- hsa-miR-3681-3p
- hsa-miR-4495
- hsa-miR-27a-3p
- hsa-miR-511-3p
- hsa-miR-568
- hsa-miR-548e-3p
- hsa-miR-4292
- hsa-miR-603
- hsa-miR-380-3p
- hsa-miR-4669
- hsa-miR-1262
- hsa-miR-548a-3p
- hsa-miR-125b-5p
- hsa-miR-4698
- hsa-miR-26a-5p
- hsa-miR-186-5p
- hsa-miR-21-5p
- hsa-miR-10b-3p
- hsa-miR-548ar-3p
- hsa-miR-8485
- hsa-miR-670-5p
- hsa-miR-4501
- hsa-miR-640
- hsa-miR-3941
- hsa-miR-5100
- hsa-miR-7844-5p
- hsa-miR-27b-3p
- hsa-miR-16-5p
- hsa-miR-149-5p
- hsa-miR-4753-5p
- hsa-miR-142-3p
- hsa-miR-5582-3p
- hsa-miR-3191-5p
- hsa-miR-630
- hsa-miR-548f-3p

microRNA set: eukaryotic initiation factor eIF2 binding (GO:0071074)
